Gene set: Accessory Nipple
Species: Homo sapiens
Database: Harmonizome dataset DisGeNET Gene-Disease Associations
Link: https://www.disgenet.org/browser/0/1/0/C0266011
Set type: disease
Association: gene-disease associations curated from genetic association studies
Measurement: genetic association by data aggregation from genome-wide association and other genetic association studies

Genes (38):
ACTB ARHGAP31 ASXL1 BRCA2 CKAP2L COLEC10 COLEC11 CSPP1 DHODH GPC3 GPC4 HDAC4 HDAC8 IKBKG KAT6A KIAA0586 KLHL7 KRAS MASP1 MEGF8 NONO PGAP2 PGAP3 PIGL PIGO
PIGV PIGW PIGY PNPLA6 PORCN RNF216 TCF4 TFAP2A TFAP2B TMCO1 TP63 TRRAP ZEB2
